positive regulation of cell cycle process
Danio rerio, Gene Ontology annotations

Any process that increases the rate, frequency or extent of a cellular process that is involved in the progression of biochemical and morphological phases and events that occur in a cell during successive cell replication or nuclear replication events.

Identifier: GO:0090068
Parent terms: is a regulation of cell cycle process; is a positive regulation of cell cycle
Regulates: positively regulates cell cycle process
Child terms with annotated genes: positive regulation of nuclear cell cycle DNA replication (1); positive regulation of centrosome duplication (2); positive regulation of cytokinesis (5); positive regulation of DNA endoreduplication (2); positive regulation of mitotic nuclear division (5); positive regulation of centriole replication (4); positive regulation of chromosome segregation (4); positive regulation of G0 to G1 transition (1); positive regulation of mitotic cell cycle spindle assembly checkpoint (1); positive regulation of mitotic spindle organization (2); positive regulation of cell cycle phase transition (11); positive regulation of chromosome separation (2); positive regulation of spindle assembly (2)
Aspect: biological process
Evidence codes: IEA electronic annotation

Genes annotated directly (1):
- cep120 (centrosomal protein 120): involved in, IEA

Further genes annotated to more specific terms (31):
tgfa cspp1a sack1d ccnd1 cdc14b cdc14ab anapc7 sass6 anapc5 ppp1r35 kat2b btc plk4 epgn e2f7 pagr1 irag2 rock2b rock2a rrm1 fbxo5 ndc80 cdc25b stil cspp1b
cdc25d rcc2 aurkb dbf4b e2f8 ccne1
